# GMP synthase activity

Organism: Saccharomyces cerevisiae S288C
Source: Gene Ontology annotations
Aspect: molecular function
Evidence codes: IBA biological aspect of ancestor; IEA electronic annotation; RCA reviewed computational analysis

Catalysis of the reaction: ATP + XMP + NH4+ = AMP + diphosphate + GMP + 2H+.

Genes annotated directly (1):
- GUA1 (GMP synthase (glutamine-hydrolyzing)): enables, IEA; IBA; RCA (part of purine nucleotide biosynthetic process; occurs in cytosol; has input ammonium; has input ATP(4-); has input 5'-xanthylate(2-))

Identifier: GO:0003921
Parent terms: is a ligase activity, forming carbon-nitrogen bonds; part of GMP synthase (glutamine-hydrolyzing) activity
